Disease: spastic quadriplegic cerebral palsy 2
Species: Mus musculus
Database: Alliance of Genome Resources disease annotations
Description: A spastic quadriplegic cerebral palsy that has material basis in deletion of the ANKRD15 gene (KANK1) inherited on the paternal allele.
Identifier: DOID:0081360
Synonyms: CPSQ2; KANK1-RELATED CONDITION; KANK1- RELATED DISORDER
Parent terms: is a spastic quadriplegic cerebral palsy
Evidence codes: IEA electronic annotation

Associated genes (1):
- Kank1 (KN motif and ankyrin repeat domains 1): implicated via orthology, IEA based on KANK1 (Hsa)
